neuronal sheath cell
Caenorhabditis elegans, WormBase anatomy annotations

a structural (glial) cell which forms an specialized environment surrounding the sensory ending(s) of one or more neurons; sometimes accompanied by a more distal socket cell.  In early development of the sensory nerves and of the nerve ring some sheath cells (cephalics and labials) may also provide a substrate for axon guidance

Identifier: WBbt:0005811
Parent terms: is a interfacial epithelial cell; is a accessory cell
Child terms with annotated genes: amphid sheath cell (1311); phasmid sheath cell (823); cephalic sheath cell (1343); ADE sheath cell (536); IL sheath cell (973); OL sheath cell (1010); PDE sheath cell (467)
Further genes annotated only to more specific terms: 2844

Genes expressed here (28):
- atg-9 (Autophagy-related protein 9): WBPaper00062134
- ceh-43 (Homeobox domain-containing protein;Homeobox protein ceh-43): partial, WBPaper00004947
- daf-6 (SSD domain-containing protein): WBPaper00033037
- dop-1 (Dopamine receptor 1): partial, WBPaper00006180; WBPaper00024527
- fbxc-58 (F-box domain-containing protein): WBPaper00055957
- flp-15 (FMRF-Like Peptide): WBPaper00024197
- gem-1 (MFS domain-containing protein): partial, WBPaper00005281 | uncertain, WBPaper00005281
- kcc-3 (Amino acid permease;Potassium/chloride cotransporter 3): WBPaper00049423 | uncertain, WBPaper00035082
- lin-26 (Transcription factor lin-26): WBPaper00002551
- lst-1 (Lateral signaling target 1 protein): partial, WBPaper00006194
- mir-228 (ncRNA): WBPaper00031382
- otub-1 (Ubiquitin thioesterase otubain-like): WBPaper00030839
- plag-15 (PhosphoLipase A2 Group): WBPaper00061595
- rdy-2 (MARVEL domain-containing protein): WBPaper00028924
- rig-4 (Protein sidekick homolog): partial
- rnst-2 (Ribonuclease T2 protein rnst-2): WBPaper00055004
- srp-2 (Serpin domain-containing protein): partial, WBPaper00006476
- srr-1 (Serpentine Receptor, class R): WBPaper00053510
- srw-29 (G-protein coupled receptors family 1 profile domain-containing protein): WBPaper00045214
- unc-6 (Netrin unc-6): WBPaper00036072 | partial, WBPaper00002378
- unc-71 (Disintegrin and metalloproteinase domain-containing protein unc-71): partial, WBPaper00002626
- unc-73 (CRAL-TRIO domain-containing protein;DH domain-containing protein;Rho guanine nucleotide exchange factor 26;Triple functional domain protein): uncertain, WBPaper00026785
- ver-1 (Protein ver-1): WBPaper00005430
- vha-5 (V-type proton ATPase 116 kDa subunit a 2): WBPaper00028924
- wrk-1 (Ig-like domain-containing protein): WBPaper00028566
- wrt-5 (Warthog protein 5): WBPaper00003717
- wrt-6 (Warthog protein 6 N-product): partial, WBPaper00003717
- ZK262.2 (Fungal lipase-type domain-containing protein): partial, WBPaper00005281
